Myalgia
Homo sapiens, Human Phenotype Ontology gene annotations

Pain in muscle.

Identifier: HP:0003326
Synonyms: Muscle ache; Muscle pain
Parent terms: is a Pain
Child terms with annotated genes: Exercise-induced myalgia (39); Gastrocnemius myalgia (1)

Genes with this phenotype in their diseases (176):
- ACAD9: Acyl-CoA dehydrogenase 9 deficiency (ORPHA:99901, frequent)
- ACP5: Spondyloenchondrodysplasia (ORPHA:1855, occasional)
- ADA2: deficiency of adenosine deaminase 2 (OMIM:615688, 11/24)
- AIP: Acromegaly (ORPHA:963, occasional)
- ALDH4A1: Hyperprolinemia type 2 (ORPHA:79101, occasional)
- ALDOA: Glycogen storage disease due to aldolase A deficiency (ORPHA:57, frequent)
- ALMS1: Alström syndrome (ORPHA:64, very rare)
- AMPD1: Adenosine monophosphate deaminase deficiency (ORPHA:45, very frequent)
- AMPD3: Adenosine monophosphate deaminase deficiency (ORPHA:45, very frequent)
- ANK1 (ankyrin 1): Hereditary spherocytosis (ORPHA:822, occasional)
- ANKRD55: Rheumatoid factor-negative polyarticular juvenile idiopathic arthritis (ORPHA:85408, occasional)
- ANO5: autosomal recessive limb-girdle muscular dystrophy type 2L (OMIM:611307); Anoctamin-5-related limb-girdle muscular dystrophy R12 (ORPHA:206549, very frequent)
- APC: Desmoid tumor (ORPHA:873, frequent)
- ARVCF: 22q11.2 deletion syndrome (ORPHA:567, frequent)
- ASXL1: Systemic mastocytosis with associated hematologic neoplasm (ORPHA:98849, occasional)
- ATP2A2: Rhabdomyolysis 2 (OMIM:621236, 16/16)
- C4A: Behçet disease (ORPHA:117, very frequent)
- CAPN3: muscular dystrophy, limb-girdle, autosomal dominant 4 (OMIM:618129)
- CASQ1: myopathy due to calsequestrin and SERCA1 protein overload (OMIM:616231, 3/10); Tubular aggregate myopathy (ORPHA:2593, very frequent)
- CAV3: isolated elevated serum creatine phosphokinase levels (OMIM:123320); Distal myopathy, Tateyama type (ORPHA:488650, very rare)
- CAVIN1: congenital generalized lipodystrophy type 4 (OMIM:613327, 1/4)
- CCDC78: congenital myopathy with internal nuclei and atypical cores (OMIM:614807, 3/5)
- CCR1: Behçet disease (ORPHA:117, very frequent)
- CD247: Rheumatoid factor-negative polyarticular juvenile idiopathic arthritis (ORPHA:85408, occasional)
- CD4: Whipple disease (ORPHA:3452, frequent)
- CLCN1 (chloride voltage-gated channel 1): myotonia congenita, autosomal recessive (OMIM:255700, 13/29); myotonia congenita, autosomal dominant (OMIM:160800, 1/9); Thomsen and Becker disease (ORPHA:614, frequent)
- CLCNKB: Gitelman syndrome (ORPHA:358, very rare)
- CNBP: Proximal myotonic myopathy (ORPHA:606, very frequent); myotonic dystrophy type 2 (OMIM:602668)
- COMT: 22q11.2 deletion syndrome (ORPHA:567, frequent)
- COX6B1: mitochondrial complex IV deficiency, nuclear type 7 (OMIM:619051)
- CPT2: Late-Onset Carnitine Palmitoyltransferase II Deficiency (OMIM:255110, 27/28); Carnitine palmitoyl transferase II deficiency, myopathic form (ORPHA:228302, very frequent); Carnitine palmitoyl transferase II deficiency, severe infantile form (ORPHA:228305, frequent)
- CR2 (complement C3d receptor 2): immunodeficiency, common variable, 7 (OMIM:614699, 1/1)
- CRPPA: ISPD-related limb-girdle muscular dystrophy R20 (ORPHA:352479, occasional); Congenital muscular dystrophy without intellectual disability (ORPHA:370980, frequent)
- CTLA4: Granulomatosis with polyangiitis (ORPHA:900, occasional)
- CTNNB1: Desmoid tumor (ORPHA:873, frequent)
- DCC: Familial congenital mirror movements (ORPHA:238722, occasional)
- DGUOK: Adult-onset multiple mitochondrial DNA deletion syndrome due to DGUOK deficiency (ORPHA:329314, occasional)
- DMD: Becker muscular dystrophy (ORPHA:98895, very frequent); Becker muscular dystrophy (OMIM:300376); Symptomatic form of muscular dystrophy of Duchenne and Becker in female carriers (ORPHA:206546, occasional)
- DNA2: DNA2-related mitochondrial DNA deletion syndrome (ORPHA:352470, frequent); mitochondrial DNA deletion syndrome with progressive myopathy (OMIM:615156, 1/4)
- DNAJB6: autosomal dominant limb-girdle muscular dystrophy type 1D (DNAJB6) (OMIM:603511, 1/9)
- DNAL4: Familial congenital mirror movements (ORPHA:238722, occasional)
- DNASE1L3: Hypocomplementemic urticarial vasculitis (ORPHA:36412, occasional)
- DNM1L: Autosomal dominant optic atrophy, classic form (ORPHA:98673, very rare)
- DSE (dermatan sulfate epimerase): Ehlers-Danlos syndrome, musculocontractural type 2 (OMIM:615539)
- DTNA: myopathy with myalgia, increased serum creatine kinase, and with or without episodic rhabdomyolysis 2 (OMIM:620971, 10/12)
- DYSF: Miyoshi myopathy (ORPHA:45448, occasional)
- ENO3: Glycogen storage disease due to muscle beta-enolase deficiency (ORPHA:99849, frequent); glycogen storage disease due to muscle beta-enolase deficiency (OMIM:612932)
- EPB42 (erythrocyte membrane protein band 4.2): Hereditary spherocytosis (ORPHA:822, occasional)
- ERAP1: Behçet disease (ORPHA:117, very frequent)
- EXT1: Multiple osteochondromas (ORPHA:321, occasional)
- EXT2: Multiple osteochondromas (ORPHA:321, occasional)
- FAS: Behçet disease (ORPHA:117, very frequent)
- FDX2: mitochondrial myopathy, episodic, with optic atrophy and reversible leukoencephalopathy (OMIM:251900, 1/1)
- FKRP: autosomal recessive limb-girdle muscular dystrophy type 2I (OMIM:607155); muscular dystrophy-dystroglycanopathy type B5 (OMIM:606612); Congenital muscular dystrophy without intellectual disability (ORPHA:370980, frequent)
- FKTN (fukutin): Congenital muscular dystrophy without intellectual disability (ORPHA:370980, frequent)
- FLNC: Muscle filaminopathy (ORPHA:171445, very rare)
- FMR1: Fragile X-associated tremor/ataxia syndrome (ORPHA:93256, occasional); fragile X-associated tremor/ataxia syndrome (OMIM:300623)
- GK: inborn glycerol kinase deficiency (OMIM:307030, 1/1)
- GLA: Fabry disease (ORPHA:324, very frequent)
- GP1BB: 22q11.2 deletion syndrome (ORPHA:567, frequent)
- GPR101: Acromegaly (ORPHA:963, occasional)
- GYS1: Glycogen storage disease due to muscle and heart glycogen synthase deficiency (ORPHA:137625, very frequent)
- HADHA: Mitochondrial trifunctional protein deficiency (ORPHA:746, occasional); mitochondrial trifunctional protein deficiency 1 (OMIM:609015)
- HADHB: mitochondrial trifunctional protein deficiency 2 (OMIM:620300, 1/3); Mitochondrial trifunctional protein deficiency (ORPHA:746, occasional)
- HIRA: 22q11.2 deletion syndrome (ORPHA:567, frequent)
- HLA-B: Giant cell arteritis (ORPHA:397, occasional); Behçet disease (ORPHA:117, very frequent); Takayasu arteritis (ORPHA:3287, frequent)
- HLA-DPA1: Granulomatosis with polyangiitis (ORPHA:900, occasional)
- HLA-DPB1: Granulomatosis with polyangiitis (ORPHA:900, occasional)
- HLA-DRB1: Giant cell arteritis (ORPHA:397, occasional)
- HMGCR: muscular dystrophy, limb-girdle, autosomal recessive 28 (OMIM:620375, 3/3)
- HPDL: spastic paraplegia 83, autosomal recessive (OMIM:619027, 1/5)
- HSPG2: Schwartz-Jampel syndrome (ORPHA:800, occasional)
- IFNGR1: Behçet disease (ORPHA:117, very frequent)
- IGHG2: Recurrent infections associated with rare immunoglobulin isotypes deficiency (ORPHA:183675, occasional)
- IGKC: Recurrent infections associated with rare immunoglobulin isotypes deficiency (ORPHA:183675, occasional)
- IL10: Behçet disease (ORPHA:117, very frequent)
- IL12A: Behçet disease (ORPHA:117, very frequent)
- IL12A-AS1 (IL12A antisense RNA 1): Behçet disease (ORPHA:117, very frequent)
- IL12B (interleukin 12B): Takayasu arteritis (ORPHA:3287, frequent)
- IL23R: Behçet disease (ORPHA:117, very frequent)
- IL2RA: Rheumatoid factor-negative polyarticular juvenile idiopathic arthritis (ORPHA:85408, occasional)
- IL2RB: Rheumatoid factor-negative polyarticular juvenile idiopathic arthritis (ORPHA:85408, occasional)
- IRF4: Whipple disease (ORPHA:3452, frequent)
- JMJD1C: 22q11.2 deletion syndrome (ORPHA:567, frequent)
- JPH1: congenital myopathy 25 (OMIM:620964, 1/1)
- KIT: Systemic mastocytosis with associated hematologic neoplasm (ORPHA:98849, occasional)
- KLRC4: Behçet disease (ORPHA:117, very frequent)
- KY: myofibrillar myopathy 7 (OMIM:617114, 2/2)
- LBR (lamin B receptor): Reynolds syndrome (ORPHA:779, very frequent)
- LDHA: glycogen storage disease due to lactate dehydrogenase M-subunit deficiency (OMIM:612933)
- LMNA: Autosomal semi-dominant severe lipodystrophic laminopathy (ORPHA:280365, occasional); Familial partial lipodystrophy, Dunnigan type (ORPHA:2348, occasional); familial partial lipodystrophy, Dunnigan type (OMIM:151660)
- LMNB1: Adult-onset autosomal dominant leukodystrophy (ORPHA:99027, occasional)
- LPIN1: myoglobinuria, acute recurrent, autosomal recessive (OMIM:268200, 8/8)
- LPIN2: Majeed syndrome (ORPHA:77297, frequent)
- LRP12: amyotrophic lateral sclerosis type 28 (OMIM:620452, 1/10)
- MDM4: bone marrow failure syndrome 6 (OMIM:618849, 2/4)
- MEFV: autosomal recessive familial Mediterranean fever (OMIM:249100); Sweet syndrome (ORPHA:3243, frequent); Familial Mediterranean fever (ORPHA:342, very frequent); 2 more
- MIEF2: combined oxidative phosphorylation deficiency 49 (OMIM:619024, 1/1)
- MLX: Takayasu arteritis (ORPHA:3287, frequent)
- MOCOS: xanthinuria type II (OMIM:603592, 2/5)
- MPV17: mitochondrial DNA depletion syndrome 6 (hepatocerebral type) (OMIM:256810, 1/1)
- MRPS2: combined oxidative phosphorylation deficiency 36 (OMIM:617950, 1/2)
- MSTO1: mitochondrial myopathy-cerebellar ataxia-pigmentary retinopathy syndrome (OMIM:617675); Mitochondrial myopathy-cerebellar ataxia-pigmentary retinopathy syndrome (ORPHA:502423, frequent)
- MT-TE: Myopathy and diabetes mellitus (ORPHA:2596, occasional)
- MT-TK: Mitochondrial DNA-related cardiomyopathy and hearing loss (ORPHA:1349, occasional)
- MTTP: Abetalipoproteinemia (ORPHA:14, frequent)
- MVK: hyperimmunoglobulinemia D with periodic fever (OMIM:260920, 8/10); Hyperimmunoglobulinemia D with periodic fever (ORPHA:343, very frequent)
- MYH7: Laing distal myopathy (ORPHA:59135, frequent); MYH7-related skeletal myopathy (OMIM:160500)
- MYOT: myofibrillar myopathy 3 (OMIM:609200)
- NLRC4: periodic fever-infantile enterocolitis-autoinflammatory syndrome (OMIM:616050, 1/3)
- NLRP12: familial cold autoinflammatory syndrome 2 (OMIM:611762, 5/7)
- NLRP3: Familial cold urticaria (ORPHA:47045, very frequent); Muckle-Wells syndrome (OMIM:191900); Muckle-Wells syndrome (ORPHA:575, occasional); 2 more
- NOD2: YAO SYNDROME (OMIM:617321, 19/54)
- NTN1: Familial congenital mirror movements (ORPHA:238722, occasional)
- OBSCN: rhabdomyolysis, susceptibility to, 1 (OMIM:620235, 5/6)
- OPA1: Autosomal dominant optic atrophy, classic form (ORPHA:98673, very rare)
- ORAI1: Tubular aggregate myopathy (ORPHA:2593, very frequent)
- OTULIN: autoinflammation, panniculitis, and dermatosis syndrome, autosomal recessive (OMIM:617099, 2/3)
- P4HA2: Giant cell arteritis (ORPHA:397, occasional)
- PACSIN3: congenital myopathy 27 (OMIM:621343, 1/2)
- PDGFRA (platelet derived growth factor receptor alpha): hypereosinophilic syndrome (OMIM:607685)
- PFKM: glycogen storage disease VII (OMIM:232800, 2/3)
- PGAM2: Glycogen storage disease due to phosphoglycerate mutase deficiency (ORPHA:97234, frequent)
- PHKA1: Glycogen storage disease due to muscle phosphorylase kinase deficiency (ORPHA:715, frequent)
- PHKA2: Glycogen storage disease due to liver phosphorylase kinase deficiency (ORPHA:264580, occasional)
- PHKB: Glycogen storage disease due to liver and muscle phosphorylase kinase deficiency (ORPHA:79240, occasional)
- PHKG1: Glycogen storage disease due to muscle phosphorylase kinase deficiency (ORPHA:715, frequent)
- PHKG2: Glycogen storage disease due to liver phosphorylase kinase deficiency (ORPHA:264580, occasional)
- PLAAT3: lipodystrophy, familial partial, type 9 (OMIM:620683, 5/6)
- PLD4: Systemic Lupus Erythematosus 18 (OMIM:621369, 1/4)
- PNPLA2: neutral lipid storage myopathy (OMIM:610717); Neutral lipid storage disease with myopathy (ORPHA:98908, frequent)
- POLG: Autosomal dominant progressive external ophthalmoplegia (ORPHA:254892, occasional)
- POLG2: progressive external ophthalmoplegia with mitochondrial DNA deletions, autosomal dominant 4 (OMIM:610131, 1/1); Autosomal dominant progressive external ophthalmoplegia (ORPHA:254892, occasional)
- POLR3A: Wiedemann-Rautenstrauch syndrome (ORPHA:3455, frequent)
- POMT1: Congenital muscular dystrophy without intellectual disability (ORPHA:370980, frequent)
- POPDC1: autosomal recessive limb-girdle muscular dystrophy type 2X (OMIM:616812)
- PPARG: PPARG-related familial partial lipodystrophy (ORPHA:79083, occasional)
- PPIB: Autosomal dominant optic atrophy, classic form (ORPHA:98673, very rare)
- PRDM5: brittle cornea syndrome 2 (OMIM:614170, 3/8)
- PRORP: combined oxidative phosphorylation deficiency 54 (OMIM:619737, 1/8)
- PRTN3: Granulomatosis with polyangiitis (ORPHA:900, occasional)
- PTPN2: Rheumatoid factor-negative polyarticular juvenile idiopathic arthritis (ORPHA:85408, occasional)
- PTPN22 (protein tyrosine phosphatase non-receptor type 22): Giant cell arteritis (ORPHA:397, occasional); Rheumatoid factor-negative polyarticular juvenile idiopathic arthritis (ORPHA:85408, occasional); Granulomatosis with polyangiitis (ORPHA:900, occasional)
- PTPN6: Sweet syndrome (ORPHA:3243, frequent)
- RAD51: Familial congenital mirror movements (ORPHA:238722, occasional)
- RBCK1: polyglucosan body myopathy 1 with or without immunodeficiency (OMIM:615895)
- RNASEH1: Adult-onset chronic progressive external ophthalmoplegia with mitochondrial myopathy (ORPHA:329336, frequent); progressive external ophthalmoplegia with mitochondrial DNA deletions, autosomal recessive 2 (OMIM:616479, 1/4)
- RREB1: 22q11.2 deletion syndrome (ORPHA:567, frequent)
- RRM2B: Adult-onset chronic progressive external ophthalmoplegia with mitochondrial myopathy (ORPHA:329336, frequent); Autosomal dominant progressive external ophthalmoplegia (ORPHA:254892, occasional)
- RTN2: hereditary spastic paraplegia 12 (OMIM:604805, 1/1)
- SCN4A: Myotonia permanens (ORPHA:99735, occasional); Acetazolamide-responsive myotonia (ORPHA:99736, very frequent); Myotonia fluctuans (ORPHA:99734, occasional); 4 more
- SCN9A: primary erythermalgia (OMIM:133020)
- SDHA (succinate dehydrogenase complex flavoprotein subunit A): neurodegeneration with ataxia and late-onset optic atrophy (OMIM:619259, 1/2)
- SEC24C: 22q11.2 deletion syndrome (ORPHA:567, frequent)
- SH3TC2: Charcot-Marie-Tooth disease type 4C (ORPHA:99949, frequent)
- SLC12A3: Gitelman syndrome (ORPHA:358, very rare)
- SLC25A4 (solute carrier family 25 member 4): Autosomal dominant progressive external ophthalmoplegia (ORPHA:254892, occasional); mitochondrial DNA depletion syndrome 12B (cardiomyopathic type), autosomal recessive (OMIM:615418, 1/1)
- SLC4A1: Hereditary spherocytosis (ORPHA:822, occasional)
- SPTA1: Hereditary spherocytosis (ORPHA:822, occasional)
- SPTB: Hereditary spherocytosis (ORPHA:822, occasional)
- SRSF2: Systemic mastocytosis with associated hematologic neoplasm (ORPHA:98849, occasional)
- STAT4: Rheumatoid factor-negative polyarticular juvenile idiopathic arthritis (ORPHA:85408, occasional); Behçet disease (ORPHA:117, very frequent)
- STIM1: Tubular aggregate myopathy (ORPHA:2593, very frequent); Stormorken syndrome (OMIM:185070)
- SVIL: myofibrillar myopathy 10 (OMIM:619040, 2/4)
- TBX1: 22q11.2 deletion syndrome (ORPHA:567, frequent)
- TET2: Systemic mastocytosis with associated hematologic neoplasm (ORPHA:98849, occasional)
- TLR4: Behçet disease (ORPHA:117, very frequent)
- TMEM126B (transmembrane protein 126B): mitochondrial complex I deficiency, nuclear type 29 (OMIM:618250)
- TNFRSF1A: TNF receptor 1-associated periodic fever syndrome (OMIM:142680, 131/183); Tumor necrosis factor receptor 1 associated periodic syndrome (ORPHA:32960, very frequent)
- TNXB (tenascin XB): Classical-like Ehlers-Danlos syndrome type 1 (ORPHA:230839, occasional)
- TRAPPC11: autosomal recessive limb-girdle muscular dystrophy type R18 (OMIM:615356, 3/8); TRAPPC11-related limb-girdle muscular dystrophy R18 (ORPHA:369840, frequent); Intellectual disability-hyperkinetic movement-truncal ataxia syndrome (ORPHA:369847, frequent)
- TWNK: Autosomal dominant progressive external ophthalmoplegia (ORPHA:254892, occasional); progressive external ophthalmoplegia with mitochondrial DNA deletions, autosomal dominant 3 (OMIM:609286)
- UBAC2: Behçet disease (ORPHA:117, very frequent)
- UFD1: 22q11.2 deletion syndrome (ORPHA:567, frequent)
- VCP: Adult-onset distal myopathy due to VCP mutation (ORPHA:329478, frequent)
- VWA1: neuronopathy, distal hereditary motor, autosomal recessive 7 (OMIM:619216, 7/17)

Genes in whose patients this phenotype was looked for and not seen (3):
- ATP2A1 (ATPase sarcoplasmic/endoplasmic reticulum Ca2+ transporting 1): Brody myopathy (OMIM:601003, 0/5)
- CD40LG (CD40 ligand): hyper-IgM syndrome type 1 (OMIM:308230, 0/1)
- IKZF2 (IKAROS family zinc finger 2): immunodysregulation with variable immunodeficiency and autoimmunity (OMIM:621233, 0/1)

Further genes annotated to more specific terms (20):
- ACADM (acyl-CoA dehydrogenase medium chain)
- ACADVL (acyl-CoA dehydrogenase very long chain)
- BIN1 (bridging integrator 1)
- CHCHD10 (coiled-coil-helix-coiled-coil-helix domain containing 10)
- DNM2 (dynamin 2)
- FILIP1 (filamin A interacting protein 1)
- HNRNPA1 (heterogeneous nuclear ribonucleoprotein A1)
- MATR3 (matrin 3)
- MLIP (muscular LMNA interacting protein)
- MT-CO1 (mitochondrially encoded cytochrome c oxidase I)
- MT-CO3 (mitochondrially encoded cytochrome c oxidase III)
- MTMR14 (myotubularin related protein 14)
- MYF6 (myogenic factor 6)
- PGK1 (phosphoglycerate kinase 1)
- PMP22 (peripheral myelin protein 22)
- PYGM (glycogen phosphorylase, muscle associated)
- RYR1 (ryanodine receptor 1)
- SLC25A42 (solute carrier family 25 member 42)
- TPM2 (tropomyosin 2)
- TRIM32 (tripartite motif containing 32)
